Transcription factor: HB6 (AT2G22430)
Species: Arabidopsis thaliana
Database: AGRIS AtRegNet

Confirmed direct targets, PMID 25533953 (1):
- CYP98A3 (cytochrome P450, family 98, subfamily A, polypeptide 3)

Confirmed direct targets, activated, PMID 26974851 (1):
- ORA47 (Integrase-type DNA-binding superfamily protein)
